# Pax1 (paired box 1)

Organism: Mus musculus
Source: TFLink, small- and large-scale evidence

Targets (6):
- Mmp21 (matrix metallopeptidase 21)
- Nkx3-2 (NK3 homeobox 2)
- Pdgfra (platelet derived growth factor receptor, alpha polypeptide)
- Prkar1b (protein kinase, cAMP dependent regulatory, type I beta)
- Slc22a6 (solute carrier family 22 (organic anion transporter), member 6)
- Slc22a8 (solute carrier family 22 (organic anion transporter), member 8)
